Organism: Homo sapiens
Source: Human Phenotype Ontology gene annotations (part 2 of 2)

Genes with this phenotype in their diseases, continued:
- MYO7A: Usher syndrome type 2 (ORPHA:231178, frequent)
- MYPN: Familial isolated dilated cardiomyopathy (ORPHA:154, frequent)
- MYT1L: MYT1L-related developmental delay-intellectual disability-obesity syndrome (ORPHA:647799, frequent)
- NAA80: auroneurodental syndrome (OMIM:620830, 1/2)
- NAB2: Solitary fibrous tumor (ORPHA:2126, occasional)
- NABP1: Acute promyelocytic leukemia (ORPHA:520, frequent)
- NAGS: Hyperammonemia due to N-acetylglutamate synthase deficiency (ORPHA:927, occasional)
- NAXE: encephalopathy, progressive, early-onset, with brain edema and/or leukoencephalopathy, 1 (OMIM:617186, 1/6)
- NDC1: neurodevelopmental disorder with achalasia, polyneuropathy, and alacrima (OMIM:621328, 2/2)
- NEFH: Amyotrophic lateral sclerosis (ORPHA:803, frequent)
- NEK1: Amyotrophic lateral sclerosis (ORPHA:803, frequent)
- NEXN (nexilin F-actin binding protein): Familial isolated dilated cardiomyopathy (ORPHA:154, frequent); autosomal recessive dilated cardiomyopathy 2M (OMIM:621261, 1/1)
- NF1: Hereditary pheochromocytoma-paraganglioma (ORPHA:29072, frequent)
- NFKB2: Deficiency in anterior pituitary function-variable immunodeficiency syndrome (ORPHA:293978, very frequent)
- NFKBIL1: rheumatoid arthritis (OMIM:180300)
- NIT1 (nitrilase 1): brain small vessel disease 4 (OMIM:621313, 3/5)
- NKX2-1: Athyreosis (ORPHA:95713, very frequent)
- NKX2-5: Hereditary atrial fibrillation (ORPHA:334, frequent); Atrial septal defect, ostium secundum type (ORPHA:99103, frequent); Athyreosis (ORPHA:95713, very frequent); 1 more
- NKX2-6: Hereditary atrial fibrillation (ORPHA:334, frequent)
- NLRC4: periodic fever-infantile enterocolitis-autoinflammatory syndrome (OMIM:616050, 1/1)
- NLRP3: familial cold autoinflammatory syndrome 1 (OMIM:120100); Familial cold urticaria (ORPHA:47045, very frequent); CINCA syndrome (ORPHA:1451, very frequent)
- NOTCH3 (notch receptor 3): autosomal recessive cerebral arteriopathy with subcortical infarcts and leukoencephalopathy 1 (OMIM:621295, 1/1)
- NPAT: Familial colorectal cancer Type X (ORPHA:440437, very frequent)
- NPM1: Acute promyelocytic leukemia (ORPHA:520, frequent)
- NPPA: Hereditary atrial fibrillation (ORPHA:334, frequent); Isolated atrial standstill (ORPHA:1344, frequent)
- NR0B1: X-linked adrenal hypoplasia congenita (ORPHA:95702, frequent)
- NR3C1 (nuclear receptor subfamily 3 group C member 1): Generalized glucocorticoid resistance syndrome (ORPHA:786, very frequent); glucocorticoid resistance (OMIM:615962)
- NR4A2: Autosomal dominant dopa-responsive dystonia (ORPHA:98808, frequent)
- NRAP: Familial isolated dilated cardiomyopathy (ORPHA:154, frequent); dilated cardiomopathy 2N (OMIM:621595, 1/1)
- NUMA1: Acute promyelocytic leukemia (ORPHA:520, frequent)
- NUP155: Hereditary atrial fibrillation (ORPHA:334, frequent)
- OPA1: Autosomal dominant optic atrophy, classic form (ORPHA:98673, very rare); Autosomal dominant optic atrophy plus syndrome (ORPHA:1215, frequent)
- OPTN: Amyotrophic lateral sclerosis (ORPHA:803, frequent)
- OTX2: Septo-optic dysplasia spectrum (ORPHA:3157, occasional); Combined pituitary hormone deficiencies, genetic forms (ORPHA:95494, frequent)
- P4HA2: Giant cell arteritis (ORPHA:397, very frequent)
- PABPN1: Oculopharyngeal muscular dystrophy (ORPHA:270, very frequent)
- PARN: Idiopathic pulmonary fibrosis (ORPHA:2032, frequent)
- PAX8: Thyroid hypoplasia (ORPHA:95720, very frequent); Athyreosis (ORPHA:95713, very frequent); Thyroid ectopia (ORPHA:95712, frequent)
- PDCD1: Systemic lupus erythematosus (ORPHA:536, very frequent)
- PDGFRA: Gastrointestinal stromal tumor (ORPHA:44890, frequent)
- PDZD7: Usher syndrome type 2 (ORPHA:231178, frequent)
- PFN1: Amyotrophic lateral sclerosis (ORPHA:803, frequent)
- PGM1 (phosphoglucomutase 1): PGM1-congenital disorder of glycosylation (OMIM:614921, 3/13)
- PHEX (phosphate regulating endopeptidase X-linked): X-linked hypophosphatemia (ORPHA:89936, occasional)
- PHIP: PHIP-related behavioral problems-intellectual disability-obesity-dysmorphic features syndrome (ORPHA:589905, frequent)
- PHKA1: Glycogen storage disease due to muscle phosphorylase kinase deficiency (ORPHA:715, frequent)
- PHKA2: Glycogen storage disease due to liver phosphorylase kinase deficiency (ORPHA:264580, occasional); glycogen storage disease IXa1 (OMIM:306000, 3/15)
- PHKB: Glycogen storage disease due to liver and muscle phosphorylase kinase deficiency (ORPHA:79240, occasional)
- PHKG1: Glycogen storage disease due to muscle phosphorylase kinase deficiency (ORPHA:715, frequent)
- PHKG2: Glycogen storage disease due to liver phosphorylase kinase deficiency (ORPHA:264580, occasional)
- PHOX2B: Neuroblastoma (ORPHA:635, frequent)
- PIGT: Paroxysmal Nocturnal Hemoglobinuria 2 (OMIM:615399, 1/1)
- PIK3CA: Lynch syndrome (ORPHA:144, very frequent)
- PIK3CD: Autosomal non-syndromic agammaglobulinemia (ORPHA:33110, very frequent)
- PIK3CG: immunodeficiency 97 with autoinflammation (OMIM:619802, 1/1)
- PIK3R1: Autosomal non-syndromic agammaglobulinemia (ORPHA:33110, very frequent)
- PITX2: Hereditary atrial fibrillation (ORPHA:334, frequent)
- PLEC: Epidermolysis bullosa simplex with muscular dystrophy (ORPHA:257, occasional)
- PLEKHM1: osteopetrosis, autosomal dominant 3 (OMIM:618107, 1/1)
- PLN: Familial isolated dilated cardiomyopathy (ORPHA:154, frequent)
- PML (PML nuclear body scaffold): Acute promyelocytic leukemia (ORPHA:520, frequent)
- PMS1 (PMS1 homolog 1, mismatch repair system component): Lynch syndrome (ORPHA:144, very frequent)
- PMS2: Lynch syndrome (ORPHA:144, very frequent)
- PNPLA8: mitochondrial myopathy-lactic acidosis-deafness syndrome (OMIM:251950, 1/1)
- PODXL: Atypical juvenile parkinsonism (ORPHA:391411, frequent)
- POLD1: Familial colorectal cancer Type X (ORPHA:440437, very frequent)
- POLE: Familial colorectal cancer Type X (ORPHA:440437, very frequent)
- POLG: Autosomal dominant progressive external ophthalmoplegia (ORPHA:254892, frequent)
- POLG2: Autosomal dominant progressive external ophthalmoplegia (ORPHA:254892, frequent)
- POLR3GL: short stature, oligodontia, dysmorphic facies, and motor delay (OMIM:619234, 2/3)
- POMGNT1 (protein O-linked mannose N-acetylglucosaminyltransferase 1 (beta 1,2-)): autosomal recessive limb-girdle muscular dystrophy type 2O (OMIM:613157)
- POU1F1: Hypothyroidism due to deficient transcription factors involved in pituitary development or function (ORPHA:226307, frequent); Combined pituitary hormone deficiencies, genetic forms (ORPHA:95494, frequent)
- POU2AF1: Primary biliary cholangitis (ORPHA:186, occasional)
- PPCS: Familial isolated dilated cardiomyopathy (ORPHA:154, frequent)
- PPIB: Autosomal dominant optic atrophy, classic form (ORPHA:98673, very rare)
- PPP2R5D: Houge-Janssens syndrome 1 (OMIM:616355, 2/11)
- PRDM16: Familial isolated dilated cardiomyopathy (ORPHA:154, frequent)
- PREPL: Hypotonia-cystinuria syndrome (ORPHA:163690, frequent)
- PRKAR1A: Carney complex, type 1 (OMIM:160980, 1/1); Acute promyelocytic leukemia (ORPHA:520, frequent)
- PROKR2 (prokineticin receptor 2): Septo-optic dysplasia spectrum (ORPHA:3157, occasional)
- PROP1: Non-acquired panhypopituitarism (ORPHA:90695, frequent); Hypothyroidism due to deficient transcription factors involved in pituitary development or function (ORPHA:226307, frequent); Combined pituitary hormone deficiencies, genetic forms (ORPHA:95494, frequent)
- PRPH: Amyotrophic lateral sclerosis (ORPHA:803, frequent)
- PRTN3: Granulomatosis with polyangiitis (ORPHA:900, very frequent)
- PSEN1 (presenilin 1): Familial isolated dilated cardiomyopathy (ORPHA:154, frequent)
- PSEN2: Familial isolated dilated cardiomyopathy (ORPHA:154, frequent)
- PSTPIP1: PAPA syndrome (ORPHA:69126, very frequent)
- PTCRA: immunodeficiency 126, susceptibility to (OMIM:620931, 1/1)
- PTPMT1: neurodevelopmental disorder with ataxia and brain abnormalities (OMIM:621199, 1/1)
- PTPN22: Giant cell arteritis (ORPHA:397, very frequent); Systemic lupus erythematosus (ORPHA:536, very frequent); Granulomatosis with polyangiitis (ORPHA:900, very frequent)
- PTPN3: Cholangiocarcinoma (ORPHA:70567, frequent)
- PXK: Systemic lupus erythematosus (ORPHA:536, very frequent)
- PYGM: Glycogen storage disease due to muscle glycogen phosphorylase deficiency (ORPHA:368, occasional)
- RACGAP1: Congenital dyserythropoietic anemia type III (ORPHA:98870, frequent)
- RAF1: Familial isolated dilated cardiomyopathy (ORPHA:154, frequent)
- RAPSN: congenital myasthenic syndrome 11 (OMIM:616326, 2/4)
- RARA: Acute promyelocytic leukemia (ORPHA:520, frequent)
- RBM20: Familial isolated dilated cardiomyopathy (ORPHA:154, frequent)
- RET: Hereditary pheochromocytoma-paraganglioma (ORPHA:29072, frequent); Sporadic pheochromocytoma/secreting paraganglioma (ORPHA:276621, frequent)
- RHAG: overhydrated hereditary stomatocytosis (OMIM:185000, 1/4)
- RIN2: RIN2 syndrome (OMIM:613075, 3/3)
- ROS1: Cholangiocarcinoma (ORPHA:70567, frequent)
- RPL3L: Familial isolated dilated cardiomyopathy (ORPHA:154, frequent)
- RPS20: Familial colorectal cancer Type X (ORPHA:440437, very frequent)
- RRM2B: progressive external ophthalmoplegia with mitochondrial DNA deletions, autosomal dominant 5 (OMIM:613077, 5/7); Autosomal dominant progressive external ophthalmoplegia (ORPHA:254892, frequent)
- RTEL1: Idiopathic pulmonary fibrosis (ORPHA:2032, frequent)
- RUNX1: Chronic myeloid leukemia (ORPHA:521, frequent); Aggressive systemic mastocytosis (ORPHA:98850, frequent)
- RYR1: Exercise-induced malignant hyperthermia (ORPHA:466650, frequent)
- SCN1B: Hereditary atrial fibrillation (ORPHA:334, frequent)
- SCN2B: Hereditary atrial fibrillation (ORPHA:334, frequent)
- SCN3B: Hereditary atrial fibrillation (ORPHA:334, frequent)
- SCN4A: congenital myopathy 22A, classic (OMIM:620351, 1/1); Myotonia fluctuans (ORPHA:99734, occasional)
- SCN4B: Hereditary atrial fibrillation (ORPHA:334, frequent)
- SCN5A: Familial isolated dilated cardiomyopathy (ORPHA:154, frequent); Hereditary atrial fibrillation (ORPHA:334, frequent); Isolated atrial standstill (ORPHA:1344, frequent)
- SCNN1A: Liddle syndrome (ORPHA:526, frequent)
- SCNN1B: Liddle syndrome (ORPHA:526, frequent)
- SCNN1G: Liddle syndrome (ORPHA:526, frequent)
- SDHA (succinate dehydrogenase complex flavoprotein subunit A): Familial isolated dilated cardiomyopathy (ORPHA:154, frequent); Hereditary pheochromocytoma-paraganglioma (ORPHA:29072, frequent); neurodegeneration with ataxia and late-onset optic atrophy (OMIM:619259, 1/3); 2 more
- SDHAF2: Hereditary pheochromocytoma-paraganglioma (ORPHA:29072, frequent)
- SDHB: Hereditary pheochromocytoma-paraganglioma (ORPHA:29072, frequent); Gastrointestinal stromal tumor (ORPHA:44890, frequent); Sporadic pheochromocytoma/secreting paraganglioma (ORPHA:276621, frequent); 1 more
- SDHC: Hereditary pheochromocytoma-paraganglioma (ORPHA:29072, frequent); Gastrointestinal stromal tumor (ORPHA:44890, frequent); Carney triad (ORPHA:139411, very frequent)
- SDHD: Hereditary pheochromocytoma-paraganglioma (ORPHA:29072, frequent); Sporadic pheochromocytoma/secreting paraganglioma (ORPHA:276621, frequent)
- SELENON: Congenital fiber-type disproportion myopathy (ORPHA:2020, frequent)
- SEMA4A: Familial colorectal cancer Type X (ORPHA:440437, very frequent)
- SEMA4D: Primary sclerosing cholangitis (ORPHA:171, occasional)
- SERPINA6 (serpin family A member 6): corticosteroid-binding globulin deficiency (OMIM:611489)
- SFTPA1: Idiopathic pulmonary fibrosis (ORPHA:2032, frequent)
- SFTPA2: Idiopathic pulmonary fibrosis (ORPHA:2032, frequent)
- SFTPC: Idiopathic pulmonary fibrosis (ORPHA:2032, frequent)
- SGCD: Familial isolated dilated cardiomyopathy (ORPHA:154, frequent)
- SH2B3: primary familial polycythemia due to EPO receptor mutation (OMIM:133100); Essential thrombocythemia (ORPHA:3318, very frequent)
- SI: Congenital sucrase-isomaltase deficiency (ORPHA:35122, occasional)
- SIN3A: chromosome 15q24 deletion syndrome (OMIM:613406, 1/11)
- SLC12A3: Gitelman syndrome (OMIM:263800)
- SLC18A2: brain dopamine-serotonin vesicular transport disease (OMIM:618049, 1/1); Brain dopamine-serotonin vesicular transport disease (ORPHA:352649, very frequent)
- SLC18A3: congenital myasthenic syndrome 21 (OMIM:617239)
- SLC22A4: rheumatoid arthritis (OMIM:180300)
- SLC25A11: Hereditary pheochromocytoma-paraganglioma (ORPHA:29072, frequent)
- SLC25A26: combined oxidative phosphorylation deficiency 28 (OMIM:616794)
- SLC25A4: Autosomal dominant progressive external ophthalmoplegia (ORPHA:254892, frequent); mitochondrial DNA depletion syndrome 12B (cardiomyopathic type), autosomal recessive (OMIM:615418, 1/1)
- SLC26A4: Thyroid hypoplasia (ORPHA:95720, very frequent); Athyreosis (ORPHA:95713, very frequent)
- SLC2A10: Arterial tortuosity syndrome (ORPHA:3342, frequent)
- SLC34A2: Pulmonary alveolar microlithiasis (ORPHA:60025, frequent)
- SLC3A1: Hypotonia-cystinuria syndrome (ORPHA:163690, frequent)
- SLC40A1: hemochromatosis type 4 (OMIM:606069, 2/20)
- SLC4A1: Southeast Asian ovalocytosis (ORPHA:98868, frequent)
- SOD1: Amyotrophic lateral sclerosis (ORPHA:803, frequent)
- SOX17: primary pulmonary hypertension 7 (OMIM:621248, 3/5)
- SOX2: Septo-optic dysplasia spectrum (ORPHA:3157, occasional)
- SOX3: Non-acquired panhypopituitarism (ORPHA:90695, frequent); Septo-optic dysplasia spectrum (ORPHA:3157, occasional)
- SPI1: Autosomal non-syndromic agammaglobulinemia (ORPHA:33110, very frequent)
- SPIB: Primary biliary cholangitis (ORPHA:186, occasional)
- SPP1: Systemic lupus erythematosus (ORPHA:536, very frequent)
- SPTA1 (spectrin alpha, erythrocytic 1): Hereditary elliptocytosis (ORPHA:288, occasional)
- SPTB: Hereditary elliptocytosis (ORPHA:288, occasional)
- SPTBN1: developmental delay, impaired speech, and behavioral abnormalities (OMIM:619475, 1/29)
- SQSTM1: Amyotrophic lateral sclerosis (ORPHA:803, frequent)
- SRSF2 (serine and arginine rich splicing factor 2): Aggressive systemic mastocytosis (ORPHA:98850, frequent); Systemic mastocytosis with associated hematologic neoplasm (ORPHA:98849, frequent)
- STAT1 (signal transducer and activator of transcription 1): autoimmune enteropathy and endocrinopathy - susceptibility to chronic infections syndrome (OMIM:614162, 1/5)
- STAT3 (signal transducer and activator of transcription 3): Acute promyelocytic leukemia (ORPHA:520, frequent)
- STAT4: Behçet disease (ORPHA:117, very frequent); Systemic lupus erythematosus (ORPHA:536, very frequent)
- STAT5B (signal transducer and activator of transcription 5B): Acute promyelocytic leukemia (ORPHA:520, frequent)
- STAT6: Solitary fibrous tumor (ORPHA:2126, occasional)
- STEAP3: Severe congenital hypochromic anemia with ringed sideroblasts (ORPHA:300298, frequent)
- STN1: Idiopathic pulmonary fibrosis (ORPHA:2032, frequent)
- SYNJ1: Atypical juvenile parkinsonism (ORPHA:391411, frequent); early-onset Parkinson disease 20 (OMIM:615530, 1/2)
- TAF15: Amyotrophic lateral sclerosis (ORPHA:803, frequent)
- TAF1A: Familial isolated dilated cardiomyopathy (ORPHA:154, frequent)
- TAFAZZIN: Familial isolated dilated cardiomyopathy (ORPHA:154, frequent); Barth syndrome (OMIM:302060, 1/1)
- TARDBP: Amyotrophic lateral sclerosis (ORPHA:803, frequent)
- TBK1: Herpes simplex virus encephalitis (ORPHA:1930, frequent); Amyotrophic lateral sclerosis (ORPHA:803, frequent)
- TBL1XR1: Acute promyelocytic leukemia (ORPHA:520, frequent)
- TBX19 (T-box transcription factor 19): Congenital isolated ACTH deficiency (ORPHA:199296, very frequent)
- TBX20: Atrial septal defect, ostium secundum type (ORPHA:99103, frequent)
- TCAP: Familial isolated dilated cardiomyopathy (ORPHA:154, frequent)
- TCF3 (transcription factor 3): Autosomal non-syndromic agammaglobulinemia (ORPHA:33110, very frequent)
- TCF4: Primary sclerosing cholangitis (ORPHA:171, occasional)
- TERC: Idiopathic pulmonary fibrosis (ORPHA:2032, frequent)
- TERT: Idiopathic pulmonary fibrosis (ORPHA:2032, frequent)
- TET2: Aggressive systemic mastocytosis (ORPHA:98850, frequent); Systemic mastocytosis with associated hematologic neoplasm (ORPHA:98849, frequent); Primary myelofibrosis (ORPHA:824, frequent); 2 more
- TFR2: hemochromatosis type 3 (OMIM:604250)
- TGFBR2: Lynch syndrome (ORPHA:144, very frequent)
- THRB: thyroid hormone resistance, generalized, autosomal recessive (OMIM:274300, 1/1)
- TICAM1: Herpes simplex virus encephalitis (ORPHA:1930, frequent)
- TLL1: Atrial septal defect, ostium primum type (ORPHA:99106, frequent); Atrial septal defect, ostium secundum type (ORPHA:99103, frequent)
- TLR3: Herpes simplex virus encephalitis (ORPHA:1930, frequent)
- TLR4: Behçet disease (ORPHA:117, very frequent)
- TLR7: Systemic lupus erythematosus (ORPHA:536, very frequent)
- TMEM126B: mitochondrial complex I deficiency, nuclear type 29 (OMIM:618250, 1/3)
- TMEM127: Hereditary pheochromocytoma-paraganglioma (ORPHA:29072, frequent)
- TMPO: Familial isolated dilated cardiomyopathy (ORPHA:154, frequent)
- TNFAIP3: Systemic lupus erythematosus (ORPHA:536, very frequent)
- TNFSF15: Primary biliary cholangitis (ORPHA:186, occasional)
- TNFSF4: Systemic lupus erythematosus (ORPHA:536, very frequent)
- TNIP1: Systemic lupus erythematosus (ORPHA:536, very frequent)
- TNNC1: Familial isolated dilated cardiomyopathy (ORPHA:154, frequent)
- TNNI3 (troponin I3, cardiac type): Familial isolated dilated cardiomyopathy (ORPHA:154, frequent)
- TNNT2: Familial isolated dilated cardiomyopathy (ORPHA:154, frequent)
- TNPO3: Primary biliary cholangitis (ORPHA:186, occasional)
- TNXB: Classical-like Ehlers-Danlos syndrome type 1 (ORPHA:230839, frequent)
- TP53: Essential thrombocythemia (ORPHA:3318, very frequent)
- TPM1: Familial isolated dilated cardiomyopathy (ORPHA:154, frequent)
- TPM2: congenital myopathy 23 (OMIM:609285, 1/8); Congenital fiber-type disproportion myopathy (ORPHA:2020, frequent)
- TPM3: Congenital fiber-type disproportion myopathy (ORPHA:2020, frequent)
- TRAF3: Herpes simplex virus encephalitis (ORPHA:1930, frequent)
- TREM2: Amyotrophic lateral sclerosis (ORPHA:803, frequent)
- TREX1: Systemic lupus erythematosus (ORPHA:536, very frequent)
- TRHR: hypothyroidism, congenital, nongoitrous, 7 (OMIM:618573); Resistance to thyrotropin-releasing hormone syndrome (ORPHA:99832, frequent)
- TRIO: intellectual developmental disorder, autosomal dominant 44, with microcephaly (OMIM:617061, 3/4)
- TSC1: Lymphangioleiomyomatosis (ORPHA:538, occasional)
- TSC2 (TSC complex subunit 2): Lymphangioleiomyomatosis (ORPHA:538, occasional)
- TSHB: Isolated thyroid-stimulating hormone deficiency (ORPHA:90674, frequent)
- TSHR: Thyroid hypoplasia (ORPHA:95720, very frequent); Athyreosis (ORPHA:95713, very frequent)
- TTN (titin): Familial isolated dilated cardiomyopathy (ORPHA:154, frequent); Hereditary atrial fibrillation (ORPHA:334, frequent)
- TWNK: Autosomal dominant progressive external ophthalmoplegia (ORPHA:254892, frequent); progressive external ophthalmoplegia with mitochondrial DNA deletions, autosomal dominant 3 (OMIM:609286)
- TXNRD2: Familial isolated dilated cardiomyopathy (ORPHA:154, frequent)
- UBA1: VEXAS syndrome (OMIM:301054)
- UBAC2: Behçet disease (ORPHA:117, very frequent)
- UBE2L3: Systemic lupus erythematosus (ORPHA:536, very frequent)
- UBQLN2: Amyotrophic lateral sclerosis (ORPHA:803, frequent)
- UNC13A: Amyotrophic lateral sclerosis (ORPHA:803, frequent)
- UNC45B: myofibrillar myopathy 11 (OMIM:619178, 2/10)
- UNC93B1: Herpes simplex virus encephalitis (ORPHA:1930, frequent)
- USH2A: Usher syndrome type 2 (ORPHA:231178, frequent)
- VAPB: Autosomal dominant adult-onset proximal spinal muscular atrophy (ORPHA:209335, frequent); Amyotrophic lateral sclerosis (ORPHA:803, frequent)
- VCL: Familial isolated dilated cardiomyopathy (ORPHA:154, frequent)
- VCP (valosin containing protein): Amyotrophic lateral sclerosis (ORPHA:803, frequent)
- VEZF1: Familial isolated dilated cardiomyopathy (ORPHA:154, frequent)
- VHL: Chuvash polycythemia (OMIM:263400); Hereditary pheochromocytoma-paraganglioma (ORPHA:29072, frequent); Sporadic pheochromocytoma/secreting paraganglioma (ORPHA:276621, frequent)
- WAS: Wiskott-Aldrich syndrome (ORPHA:906, frequent)
- WHRN: Usher syndrome type 2 (ORPHA:231178, frequent)
- XPA: Xeroderma pigmentosum (ORPHA:910, very frequent)
- XPC: Xeroderma pigmentosum (ORPHA:910, very frequent)
- YY1: Insulinoma (ORPHA:97279, occasional)
- ZBTB16: Acute promyelocytic leukemia (ORPHA:520, frequent)
- ZMYM3: intellectual developmental disorder, X-linked 112 (OMIM:301111, 1/1)

Genes in whose patients this phenotype was looked for and not seen (1):
- PLD4 (phospholipase D family member 4): Systemic Lupus Erythematosus 18 (OMIM:621369, 0/1)

Further genes annotated to more specific terms (22):
PIEZO1, GUK1, STAR, KCNN4, CDKN2A, PALLD, PSAP, AEBP1, SMAD2, NNT, MDM4, SLC13A1, MC2R, TGFBR1, ALDH4A1, SMAD4, EIF2AK4, RABL3, MRAP, SMAD3, IVNS1ABP, PALB2

Phenotype: Fatigue
A subjective feeling of tiredness characterized by a lack of energy and motivation.
Identifier: HP:0012378
Synonyms: Tired; Tiredness
Parent terms: is a Constitutional symptom
Child terms with annotated genes: Episodic fatigue (3); Chronic fatigue (27)
